Relations of Homo sapiens EIF2S3 in MSigDB transcription factor motif sets, through Pathway Commons

EIF2S3 has its expression controlled by SP1; STAT1.